Disease: progressive myoclonus epilepsy 9
Species: Drosophila melanogaster
Database: Alliance of Genome Resources disease annotations
Description: A progressive myoclonus epilepsy characterized by childhood-onset severe myoclonic and tonic-clonic seizures and early-onset ataxia that has material basis in homozygous or compound heterozygous mutation in the LMNB2 gene on chromosome 19p13.3.
Identifier: DOID:0111450
Synonyms: EMP9; EPM9; PME type 9; progressive myoclonic epilepsy 9; progressive myoclonic epilepsy due to LMNB2 deficiency; progressive myoclonic epilepsy type 9
Parent terms: is a autosomal recessive disease; is a progressive myoclonus epilepsy
Evidence codes: IEA electronic annotation

Associated genes (2):
- Lam (Lamin): implicated via orthology, IEA based on LMNB2 (Hsa)
- LamC (Lamin C): implicated via orthology, IEA based on LMNB2 (Hsa)
